Abnormal libido
Homo sapiens, Human Phenotype Ontology gene annotations

Any deviation from the normal sexual drive or desire for sexual activity.

Identifier: HP:0031845
Parent terms: is a Abnormality of reproductive system physiology; is a Abnormal sexual behavior
Child terms with annotated genes: Increased libido (19); Decreased libido (11)

Genes with this phenotype in their diseases (13):
- NR3C1 (nuclear receptor subfamily 3 group C member 1): Cushing disease (ORPHA:96253, occasional)
- HTT (huntingtin): Huntington disease (ORPHA:399, frequent)
- TP53 (tumor protein p53): Cushing disease (ORPHA:96253, occasional)
- ATRX (ATRX chromatin remodeler): Cushing disease (ORPHA:96253, occasional)
- ARMC5 (armadillo repeat containing 5): Cushing syndrome due to bilateral macronodular adrenocortical disease (ORPHA:189427, frequent)
- CDH23 (cadherin related 23): Cushing disease (ORPHA:96253, occasional)
- SLC2A3 (solute carrier family 2 member 3): Huntington disease (ORPHA:399, frequent)
- ABCD1 (ATP binding cassette subfamily D member 1): Adrenomyeloneuropathy (ORPHA:139399, frequent)
- USP48 (ubiquitin specific peptidase 48): Cushing disease (ORPHA:96253, occasional)
- GNAS (GNAS complex locus): Cushing syndrome due to bilateral macronodular adrenocortical disease (ORPHA:189427, frequent)
- BRAF (B-Raf proto-oncogene, serine/threonine kinase): Cushing disease (ORPHA:96253, occasional)
- USP8 (ubiquitin specific peptidase 8): Cushing disease (ORPHA:96253, occasional)
- KDM1A (lysine demethylase 1A): Cushing syndrome due to bilateral macronodular adrenocortical disease (ORPHA:189427, frequent)

Further genes annotated to more specific terms (29):
- TAC3 (tachykinin precursor 3)
- GNRHR (gonadotropin releasing hormone receptor)
- KISS1 (KiSS-1 metastasis suppressor)
- KISS1R (KISS1 receptor)
- AIP (AHR interacting HSP90 co-chaperone)
- HS6ST1 (heparan sulfate 6-O-sulfotransferase 1)
- CHD7 (chromodomain helicase DNA binding protein 7)
- BMP6 (bone morphogenetic protein 6)
- DUSP6 (dual specificity phosphatase 6)
- MEN1 (menin 1)
- SPRY4 (sprouty RTK signaling antagonist 4)
- NHLH2 (nescient helix-loop-helix 2)
- NR0B1 (nuclear receptor subfamily 0 group B member 1)
- WDR11 (WD repeat domain 11)
- FGF8 (fibroblast growth factor 8)
- FGFR1 (fibroblast growth factor receptor 1)
- NSMF (NMDA receptor synaptonuclear signaling and neuronal migration factor)
- TRANK1 (tetratricopeptide repeat and ankyrin repeat containing 1)
- PROKR2 (prokineticin receptor 2)
- PROK2 (prokineticin 2)
- EMX2 (empty spiracles homeobox 2)
- TACR3 (tachykinin receptor 3)
- CDKN1B (cyclin dependent kinase inhibitor 1B)
- FSHB (follicle stimulating hormone subunit beta)
- GNRH1 (gonadotropin releasing hormone 1)
- CDKN2B (cyclin dependent kinase inhibitor 2B)
- HFE (homeostatic iron regulator)
- GPR101 (G protein-coupled receptor 101)
- FGF17 (fibroblast growth factor 17)
